# mantle zone of AOB

Organism: Mus musculus
Source: Enrichr library Allen Brain Atlas
Set type: genes expressed above or below the brain average in a brain structure
Resource: http://www.brain-map.org/

Up-regulated or higher (301):
Tshz1, Stxbp3, Inppl1, Tmpo, Vsig2, Prrx1, Pitpnm3, Sall1, ZNF799, Mcm7, Sp8, Otx1, Ipo13, Npc1l1, Cask, Tph1, Ntn3, Prokr2, Pax6, Hoxa10, Gcnt1, Ankfn1, Slc22a14, Ehf, Wiz,
Zfp516, Nmb, Prdm1, Cep170, Crx, Lrp2, Gpsm1, Syk, Ift27, Figla, Itga1, Sack1b, Ydjc, Adra1a, Ano6, C1qtnf6, Apc, Ccdc57, Tm7sf3, Cr2, Lgr6, Fgfrl1, Ankrd23, Rab31, Ptger2,
Acvr2b, Syt10, Bub1b, Tmem131l, Csdc2, Brms1, Tnf, Map3k1, Pdlim5, Lonrf3, Phf2, Phf6, Pou3f4, Ciao2a, Nup205, Pgap1, Dmrta1, Rad17, Klk9, Abcd3, Kdm6a, Zbtb40, Itga6, Gabrr2, Fancl,
Chsy1, Inhba, Pacsin2, Bend7, Tab1, Epo, Sarnp, Mapkbp1, Upf3b, Gpr61, Agbl2, Or10v1, Pcdha4, Dact1, Tlr1, Gatc, Gbp5, Kif26a, Chrna10, Tnfrsf8, Tjp1, Tmprss15, VN1R4, Ncapg2, Kcnb2,
CXORF66, Kank3, Macrod2, Gucy2f, Crb1, Lmln, Metap1d, Npffr2, Slc12a1, Cdh4, Top2b, Pkp1, Sema3c, Rbm44, Dlx2, Snapc5, Cimap1c, C2ORF73, Bard1, Gata1, Smyd1, Eomes, Pusl1, Tmem39b, Rassf8,
Uhrf2, ZNF205, Lrch2, Lama3, Kcnk5, Patl1, Mettl27, Hat1, Efna4, Adamts5, Amigo1, Asb7, Gabrr1, Efcab5, Ptbp1, Scgn, Slc12a9, Ahrr, Zswim6, Tbx6, Qrfp, H1f3, Ccna2, Il1b, Filip1l,
Zfp202, Prpf4b, Cdhr1, C10ORF2, Rasa2, Tlr2, Clvs1, Smarcad1, Arx, Pcdhga10, Ctdsp1, Sox9, Gpr141, Eya3, Abt1, Dock10, Xrcc3, Panx1, Med11, C11ORF96, Igsf3, Lmnb2, Ms4a13, Gpr19, Ube2e3,
Bmp2k, Pcdhga9, Rnasel, Ppfibp1, Pcdh18, Dmrt1, Pcdha9, Zfp583, Ugt2a1, Plin1, Gng4, Lrfn3, Pcdha6, Fam20c, Lgr5, Tnpo1, Cpsf4, Nfatc3, Art1, Dclk2, Capn6, C1ORF52, Ptprh, Bmp10, Ablim3,
Ctbs, Alx4, Pcbp3, Il20rb, Scaf11, Htr7, Trat1, Fgf4, Slco4c1, Gngt1, Arid1a, Nphp1, Rusc1, Neu4, Cd300ld, Mcub, Ppm1j, Ctnna3, Dll1, Polr2c, Vipr2, Spag11b, ZNF595, Pbx3, Slc22a3,
Serinc5, Sox4, Kdm6b, Pkhd1l1, Selp, Pcdhb5, Fam184a, Nup107, Il6, E2f5, Smarca4, Rgr, Gnai3, Clca2, Eml5, Yes1, CXORF23, Cemip2, Dclre1c, Sertad4, Trim24, Camsap3, Lgr4, Zbtb12, Snapc2,
Bpifa2, Mxd3, Il1rn, Radil, Ghdc, Cd79b, Prim1, Entpd8, Syvn1, Dnmt1, Cd300a, Tgm6, Plekha2, Pglyrp3, Ankrd1, Cpa6, Rhcg, Bpifb6, Myocd, Dpp4, Fcrla, Gprc5b, Pnma5, Adamts19, Cacng5,
Aldob, Chic2, Rac2, Lcn6, Myo1g, Snai3, Grip2, Gnrh1, Kcnh5, Dcx, Apold1, Abcb11, Sntg2, Ccdc88a, Pcdha10, Kdelr2, Lrp8, Cyp20a1, Uba7, Foxn4, Mael, Col24a1, Wdfy1, Hdac5, C15ORF39,
Ctbp2

Down-regulated or lower (300):
Rpl26, Ywhaq, Trabd, Tnfrsf12a, Rap1gap, Sirt3, Cyp26b1, Ankrd13d, Atg4b, Frmd5, Btd, Calb1, Klf7, Armc9, Atp8a2, Mcrip2, Magee1, Ccdc137, Brd8, Rnf115, Lamtor2, Gas1, Flt3, Scnn1g, Atp5mc3,
Myo1c, Kcnab1, Slc25a11, Hectd2, Ogfod1, Gpr137, Il33, C4ORF50, Plin5, Gpr37, Lynx1, Rps21, Plaat3, Gpr108, Fstl1, Specc1, Hcn2, Aspg, Tsc22d4, Etfa, Mif, Sntn, Grk2, Ets1, Slc35b2,
Nit2, Chga, Rela, Hpca, Sft2d2, Gtf3c2, Abhd14b, Rabac1, KIAA0391, Cmtm4, Prdx5, Ldlr, Rbms3, Pafah1b1, Cnr1, Creb3l3, Slc27a2, Dctn2, Klc2, Hgsnat, Grin3a, Entpd1, Htr1b, Lmbr1l, Mrps35,
Ndn, Resp18, Wnt2b, Ywhah, Nap1l2, Glrb, Cd1d1, Pdcl3, Nefl, Arl6ip5, Trim3, Hoxd9, Mark4, Fzr1, Znrf4, Slc35h1, Uchl1, Glra2, Cpeb2, Sst, Mus81, LOC100130301, Slc39a14, Zfp263, Hcrtr1,
Notch4, Ppa1, Wnt1, Erp44, Bcl2l2, Zfyve19, Mfsd6, B4galt3, Suclg1, Hdac8, Mtmr10, Myc, Padi6, Fam89b, Atl3, Gnpat, Commd5, Ears2, Ankrd33, Slc29a1, Rps24, Pcbd2, Crlf2, Olfml2b, Col15a1,
Emx1, Cyp26a1, Slbp, Sdk1, Smarca2, Nr3c1, Ndufa6, Uhmk1, Cabp7, Atp5if1, Endod1, Bloc1s1, Nectin2, Gps1, Mki67, Tmem219, Entpd6, Ripply3, Agrn, Ndufb8, Ywhaz, E2f1, Polr2m, Kif22, Tbc1d7,
Htr2c, Cct8, Ecel1, Ywhab, Gnas, E2f6, Stmn4, Eef1g, F3, Picalm, Entpd3, Cacna2d3, Ephb2, Pdlim2, Zscan22, Tmem186, Mdh2, Zfp521, Emcn, Isca1, Eif4a3, Akr7a5, Nfkbie, Ndufv2, Dnaja2,
Hnf1b, Ctps1, Adgrl2, Rab27b, fh, Rpp40, Exosc4, Tat, KIAA0020, Map4k2, Aire, Syt2, Pvalb, Efemp2, Rpl24, Fam149a, Dync1li1, Gng3, Mttp, Entrep1, Pak3, Rnh1, Bex3, Cox7a2l, Slc24a2,
Kcnj16, Acsm3, Omg, Ghitm, Foxb1, Ccdc136, Tm2d3, Kank4, Hax1, Sfn, Rhbdd1, Tmed4, Slc25a33, Hapln4, Clic6, Pgm2l1, Fam20b, Acot13, Hspb8, Adamts3, Iqsec1, Nefh, Rabl2, Uchl5, Foxl1,
Gast, Mblac2, Dgkq, Fbln1, Ctsb, Ndufs8, Ciao1, Taf13, Mul1, C21ORF59, Dctd, Anapc4, Adam23, Reep5, Syngr3, Zswim1, Abhd15, Eef2, Mrpl35, Lonp2, Dbnl, Prkca, Psmd4, Tppp3, Vdac3,
Pnpo, Adamts2, Creb3l1, Mpnd, Stmn3, Ddit4l, Hspb7, Serping1, Hmx3, Rps28, Pou2af1, Hspd1, Syt3, Dnajb12, KIAA1244, Sncg, Cox7a2, Mlana, Vps28, Tmem50b, Gas6, Slc4a2, Gfra1, ACSM2A, Enpp5,
Tbcb, Atp5po, Chrna4, Orc3, Syt13, Acsl1, Asl, A1bg, Washc1, Ankrd24, Septin10, Ankmy2, Pllp, Arl6ip4, Ak8, Glo1, Crat, Ntrk1, Eml2, Mapk9, Elmod1, Magel2, Trim28, Vti1b, Fgl1
